GO term: CDP biosynthetic process
Species: Danio rerio
Database: Gene Ontology annotations
Description: The chemical reactions and pathways resulting in the formation of CDP, cytidine (5'-)diphosphate.
Identifier: GO:0046705
Synonyms: CDP anabolism; CDP biosynthesis; CDP formation; CDP synthesis
Parent terms: is a pyrimidine ribonucleoside diphosphate biosynthetic process; is a pyrimidine ribonucleotide biosynthetic process; is a CDP metabolic process
Aspect: biological process
Evidence codes: IBA biological aspect of ancestor

Genes annotated directly (2):
- cmpk1 (cytidine/uridine monophosphate kinase 1): involved in, IBA
- ak9 (adenylate kinase 9): involved in, IBA
